# Mesenchymal cell, Skin

Organism: Mus musculus
Source: CellMarker 2.0
Tissue: Skin
Condition: normal

Marker genes (7):
- Col1a1 (collagen, type I, alpha 1): experiment (PMID 34108685)
- Col3a1 (collagen, type III, alpha 1): experiment (PMID 34108685)
- Fbn1 (fibrillin 1): experiment (PMID 34108685)
- Pdgfra (platelet derived growth factor receptor, alpha polypeptide): experiment (PMID 34108685)
- Pdgfrb (platelet derived growth factor receptor, beta polypeptide): experiment (PMID 31023895)
- SCA1: experiment (PMID 31023895)
- Vim (vimentin): experiment (PMID 34108685)

Cell Ontology: CL:0008019
Papers: Identification of a mesenchymal progenitor cell hierarchy in adipose tissue. Science (New York, N.Y.) 2019 (PMID 31023895) | Tracing the origin of hair follicle stem cells. Nature 2021 (PMID 34108685)
